Organism: Mus musculus
Source: miEAA, miRTarBase mature

microRNAs (2):
- mmu-miR-204-5p
- mmu-miR-5101

microRNA set: Aurkb
